# regulation of neuronal signal transduction

Organism: Macaca mulatta
Source: Gene Ontology annotations
Aspect: biological process
Evidence codes: IEA electronic annotation

Any process that modulates the frequency, rate or extent of neuronal signal transduction.

Genes annotated directly (1):
- CLU (clusterin): involved in, IEA

Identifier: GO:1902847
Parent terms: is a regulation of signal transduction
Regulates: regulates neuronal signal transduction
